# X-linked lymphoproliferative disease due to XIAP deficiency

Organism: Homo sapiens
Source: GenCC gene-disease validity submissions

Genes (1):
- XIAP (X-linked inhibitor of apoptosis): strong (x-linked, Labcorp Genetics (formerly Invitae)) PMID:17080092 PMID:21119115; supportive (x-linked, Orphanet) PMID:20301580; strong (x-linked, PanelApp Australia) PMID:22228567 PMID:25943627; definitive (x-linked, ClinGen) PMID:17080092 PMID:18055022

Identifier: MONDO:0010385
